Organism: Rattus norvegicus
Source: Rat Genome Database disease ontology annotations
Evidence codes: ISO sequence orthology; ISS sequence or structural similarity

Genes annotated directly (2):
- Ofd1 (Ofd1 centriole and centriolar satellite protein): ISO from CTD; ISO from OMIM; ISO from ClinVar PMID:11179005; 6 more
- Tmem17 (transmembrane protein 17): ISO from ClinVar PMID:25741868

Disease: orofaciodigital syndrome I
An orofaciodigital syndrome that is characterized by malformations of the face, oral cavity, and digits, has material basis in X-linked dominant inheritance of the OFD1 gene with lethality in males and is associated with polycystic kidney disease.
Identifier: DOID:0060316
Synonyms: OFD1; OFDS I; oral-facial-digital syndrome, type 1; oral facial digital syndrome, type I; orofaciodigital syndrome 1; orofaciodigital syndrome type1
Parent terms: is a X-linked dominant disease; is a orofaciodigital syndrome
